GO term: X chromosome
Species: Caenorhabditis elegans
Database: Gene Ontology annotations
Description: The sex chromosome present in both sexes of species in which the male is the heterogametic sex. Two copies of the X chromosome are present in each somatic cell of females and one copy is present in males.
Identifier: GO:0000805
Parent terms: is a sex chromosome
Aspect: cellular component
Evidence codes: IDA direct assay; NAS non-traceable author statement

Genes annotated directly (11):
- dpy-26 (Condensin complex subunit dpy-26): located in, NAS PMID:19119011
- dpy-21 (Lysine-specific demethylase 9): located in, IDA PMID:14660541
- sdc-1 (C2H2-type domain-containing protein;Zinc finger protein sdc-1): located in, IDA PMID:11937488
- dpy-28 (Condensin complex subunit 1): located in, IDA PMID:18198337; NAS PMID:19119011
- mes-4 (Histone-lysine N-methyltransferase mes-4): located in, IDA PMID:20824077
- sdc-2 (Sex determination and dosage compensation protein sdc-2): located in, IDA PMID:11937488
- sdc-3 (Zinc finger protein sdc-3): located in, IDA PMID:11937488; IDA PMID:14660541; IDA PMID:16139225
- mix-1 (Mitotic chromosome and X-chromosome-associated protein mix-1): located in, NAS PMID:19119011
- capg-1 (Condensin complex subunit capg-1): located in, NAS PMID:19119011
- him-8 (C2H2-type domain-containing protein): located in, IDA PMID:16360035
- dpy-27 (Chromosome condensation protein dpy-27): located in, IDA PMID:16139225; NAS PMID:19119011

Complexes and other annotated entities (2):
- Condensin I-like dosage compensation complex: located in, NAS PMID:19119011
- SDC complex: located in, IDA PMID:11937488
